Organism: Homo sapiens
Source: ChEA3 tissue library, pancreas
Content: genes co-expressed with the factor in samples of this tissue

Co-expressed genes (300):
TMEM91, MMP25, RP11-793H13.10, SH2B2, IKBKG, LAT, ALKBH6, CNTLN, PMS2P3, KRI1, CDK3, TUBG2, YJEFN3, DDX11L2, TAFAZZIN, MEF2B, TBXA2R, COLQ, TMEM175, CENPT, LTB4R, DPH7, YPEL3, RP11-313P13.4, PRKAR1B,
MARCHF2, STX10, SCNN1D, CCDC18, WDR27, PAXX, HEXD, HEXIM2, AGER, PCED1A, APBB3, SELENOO, FBF1, CARD19, FAM110A, MT-ND2, NSUN5P2, STK11IP, KLHL17, CCNL2, PCED1B, ZNF692, SPRN, CEP128, PABPN1,
DDX51, QTRT1, NPEPL1, ZMYND8, KAT2A, CDC37, SSBP4, EXD3, CPT1B, TNFRSF25, PCP2, BCL7C, CPNE5, PTOV1, FAM193B, RFNG, CEP162, PTPN18, RNF166, SDR39U1, DOK3, MKNK1, GP6, PLA2G4B, UCKL1,
CDRT4, PBX4, TRMT1, SMIM5, MLH3, IZUMO4, GSTK1, DENND6B, MIS18BP1, DUS1L, SEPTIN5, FGD3, PIK3R6, EXOC3L1, CARD8, TCHP, IRF5, SPSB3, PITPNM2, MZF1, CLHC1, CEP164, CCER2, TP53I13, OST4,
ADAMTS13, ZBTB48, CHKB-CPT1B, SH3GL1P3, INTS11, CD226, PIDD1, AGAP4, TCEA2, PTGES3L, YJU2B, JAK3, CAVIN2, GP1BB, RGS10, PTPN12, ALOX12, ANKRD13D, KIF28P, PRR7, MIIP, AJM1, CXCR2P1, SEMA4D, P2RY12,
ATXN7L2, FERMT3, SAP25, POLE2, TRPV1, CCT6A3P, GP1BA, CYBC1, MITD1, RP4-800G7.2, AGAP5, NT5M, STK25, F13A1, NOD1, BANP, PRKAR2B, MLKL, AC093838.4, CMAHP, TSEN54, GFI1B, CTC-435M10.3, FAM156B, BARD1,
SIN3B, CFAP119, ZNF236, ATG16L2, SNRNP70, PRKRIP1, CCL5, EPOR, LRSAM1, TBCD, NRGN, BEND2, PF4, PADI4, MC1R, TREML1, AGAP6, PNPLA7, PRSS50, TUBA8, CYP2D6, PTCRA, WASHC1, RRM2P3, IKBKGP1,
C1orf159, EFCAB13, CCM2L, RUFY1, CCS, GRAP2, DEF6, VEPH1, NEURL4, ITGAM, TUBB1, NEXN, LCAT, DDX11L9, ZACN, AGAP9, NPPA, AKAP19, ZDHHC8, AP1G2, ATG4B, RP3-370M22.8, MFNG, HDAC10, RGS18,
RP11-330M2.4, SDHAP1, SHFL, ACBD4, MTA1, RP11-383F6.1, CYP2D7, TEPSIN, MPL, PKHD1L1, PHKG2, DHX58, RP11-1180F24.1, SAMD14, TBC1D3L, PLEKHA8P1, RP11-274B21.3, MAP4K2, RBM10, APBA3, AFG3L1P, PPBP, GGTA1P, MORC1, CLEC1B,
NAT8B, LUC7L3, CNTRL, CMTM5, AGGF1P1, CHKB, MAX, PILRB, SLC25A29, DEF8, RP11-142C4.4, EGFL8, ARRDC1, PTP4A2P2, RP11-142C4.5, DAPP1, WASH3P, RGS6, PNKP, CDK5RAP3, MTG1, H3P6, CCDC92, GMIP, ITGA2B,
AGGF1P2, SYTL1, MPIG6B, GP9, INPP5E, NFKBID, SCLT1, CD84, GPS2, ARHGAP45, P2RY11, FAXDC2, CLEC2D, MOB2, PPP1R35, ZNF276, JAG2, NPDC1, MYO9B, PABPC1L, LIME1, AKR1C5P, TNNC2, RP11-514P8.6, NDUFV1,
DPP7, APLF, GPX1, THBS3, CCDC57, PYCR2, RGS11, CLK2, ECHDC2, SKA3, ASIC3, CROCC, SLFN14, CRYGS, C17orf67, FAAP100, RP4-777O23.3, RASGRP2, KIF2A, MUTYH, PSTPIP2, PIH1D1, TRBV28, IRF3, H3C10

Transcription factor: ZGLP1 (zinc finger GATA like protein 1)
